microRNA set: CTD-3195I5.1
Species: Homo sapiens
Database: miEAA, NPInter precursor

microRNAs (1):
- hsa-mir-24-1
